# Fraser syndrome 2

Organism: Homo sapiens
Source: Alliance of Genome Resources disease annotations
Evidence codes: IAGP association of genotype and phenotype; IEA electronic annotation

A Fraser syndrome that has material basis in homozygous or compound heterozygous mutation in the FREM2 gene on chromosome 13q13.3.

Associated genes (1):
- FREM2 (FRAS1 related extracellular matrix 2): implicated, IAGP | implicated via orthology, IEA based on Frem2 (Rno)

Identifier: DOID:0111407
Synonyms: FRASRS2
Parent terms: is a Fraser syndrome
